# FLT3 (fms related receptor tyrosine kinase 3)

Organism: Homo sapiens
Source: KEA3, BioGRID 2021 library
Content: binding partners from BioGRID

Interacting proteins (139):
- ABCG5 (ATP binding cassette subfamily G member 5)
- AMZ1 (archaelysin family metallopeptidase 1)
- AP4M1 (adaptor related protein complex 4 subunit mu 1)
- ARMCX1 (armadillo repeat containing X-linked 1)
- ASMT (acetylserotonin O-methyltransferase)
- BRCA1 (BRCA1 DNA repair associated)
- C19orf48P (chromosome 19 open reading frame 48, pseudogene)
- C4orf33 (chromosome 4 open reading frame 33)
- C8orf74 (chromosome 8 open reading frame 74)
- CBL (Cbl proto-oncogene)
- COL9A1 (collagen type IX alpha 1 chain)
- CSF2RA (colony stimulating factor 2 receptor subunit alpha)
- CST1 (cystatin SN)
- CT47A1 (cancer/testis antigen family 47 member A1)
- CT47A10 (cancer/testis antigen family 47 member A10)
- CT47A11 (cancer/testis antigen family 47 member A11)
- CT47A12 (cancer/testis antigen family 47 member A12)
- CT47A2 (cancer/testis antigen family 47 member A2)
- CT47A3 (cancer/testis antigen family 47 member A3)
- CT47A4 (cancer/testis antigen family 47 member A4)
- CT47A5 (cancer/testis antigen family 47 member A5)
- CT47A6 (cancer/testis antigen family 47 member A6)
- CT47A7 (cancer/testis antigen family 47 member A7)
- CT47A8 (cancer/testis antigen family 47 member A8)
- CT47A9 (cancer/testis antigen family 47 member A9)
- DCC (DCC netrin 1 receptor)
- DDOST (dolichyl-diphosphooligosaccharide--protein glycosyltransferase non-catalytic subunit)
- DDRGK1 (DDRGK domain containing 1)
- DGLUCY (D-glutamate cyclase)
- DNAAF5 (dynein axonemal assembly factor 5)
- ERBB2 (erb-b2 receptor tyrosine kinase 2)
- ERICH1 (glutamate rich 1)
- FBXL13 (F-box and leucine rich repeat protein 13)
- FGR (FGR proto-oncogene, Src family tyrosine kinase)
- FLT3 (fms related receptor tyrosine kinase 3)
- G3BP1 (G3BP stress granule assembly factor 1)
- GAGE1 (G antigen 1)
- GAGE10 (G antigen 10)
- GAGE12B (G antigen 12B)
- GAGE12C (G antigen 12C)
- GAGE12D (G antigen 12D)
- GAGE12E (G antigen 12E)
- GAGE12F (G antigen 12F)
- GAGE12G (G antigen 12G)
- GAGE12I (G antigen 12I)
- GAGE12J (G antigen 12J)
- GAGE13 (G antigen 13)
- GAGE2B (G antigen 2B)
- GAGE2C (G antigen 2C)
- GAGE2D (G antigen 2D)
- GAGE2E (G antigen 2E)
- GAGE5 (G antigen 5)
- GAGE6 (G antigen 6)
- GAGE7 (G antigen 7)
- GLB1L3 (galactosidase beta 1 like 3)
- GLS (glutaminase)
- GRB2 (growth factor receptor bound protein 2)
- GSK3A (glycogen synthase kinase 3 alpha)
- HCK (HCK proto-oncogene, Src family tyrosine kinase)
- HDAC5 (histone deacetylase 5)
- HSP90AA1 (heat shock protein 90 alpha family class A member 1)
- IFT57 (intraflagellar transport 57)
- IKBKG (inhibitor of nuclear factor kappa B kinase regulatory subunit gamma)
- IQCJ (IQ motif containing J)
- LYN (LYN proto-oncogene, Src family tyrosine kinase)
- MIR1193 (microRNA 1193)
- MIR3910-1 (microRNA 3910-1)
- MIR3910-2 (microRNA 3910-2)
- MRPS28 (mitochondrial ribosomal protein S28)
- NDUFS5 (NADH:ubiquinone oxidoreductase subunit S5)
- NIPAL4 (NIPA like domain containing 4)
- NPNT (nephronectin)
- NTN4 (netrin 4)
- NUAK1 (NUAK family kinase 1)
- OPHN1 (oligophrenin 1)
- OR8U1 (olfactory receptor family 8 subfamily U member 1)
- OSTC (oligosaccharyltransferase complex non-catalytic subunit)
- P2RY8 (P2Y receptor family member 8)
- PCDH11X (protocadherin 11 X-linked)
- PCDHA1 (protocadherin alpha 1)
- PCDHA10 (protocadherin alpha 10)
- PCDHA11 (protocadherin alpha 11)
- PCDHA12 (protocadherin alpha 12)
- PCDHA13 (protocadherin alpha 13)
- PCDHA2 (protocadherin alpha 2)
- PCDHA3 (protocadherin alpha 3)
- PCDHA4 (protocadherin alpha 4)
- PCDHA5 (protocadherin alpha 5)
- PCDHA6 (protocadherin alpha 6)
- PCDHA7 (protocadherin alpha 7)
- PCDHA8 (protocadherin alpha 8)
- PCDHA9 (protocadherin alpha 9)
- PCDHAC1 (protocadherin alpha subfamily C, 1)
- PCDHAC2 (protocadherin alpha subfamily C, 2)
- PCDHGA11 (protocadherin gamma subfamily A, 11)
- PCDHGA2 (protocadherin gamma subfamily A, 2)
- PCDHGC4 (protocadherin gamma subfamily C, 4)
- PIK3R1 (phosphoinositide-3-kinase regulatory subunit 1)
- PLCXD1 (phosphatidylinositol specific phospholipase C X domain containing 1)
- PPAN (peter pan homolog)
- PRB1 (proline rich protein BstNI subfamily 1)
- PTPN11 (protein tyrosine phosphatase non-receptor type 11)
- PUS7 (pseudouridine synthase 7)
- RBAK (RB associated KRAB zinc finger)
- RBMY1D (RNA binding motif protein Y-linked family 1 member D)
- REEP6 (receptor accessory protein 6)
- REP15 (RAB15 effector protein)
- RIBC1 (RIB43A domain with coiled-coils 1)
- SAT1 (spermidine/spermine N1-acetyltransferase 1)
- SELP (selectin P)
- SERPINE1 (serpin family E member 1)
- SIAH1 (siah E3 ubiquitin protein ligase 1)
- SLA (Src like adaptor)
- SLC25A6 (solute carrier family 25 member 6)
- SLC26A7 (solute carrier family 26 member 7)
- SOCS1 (suppressor of cytokine signaling 1)
- SOCS2 (suppressor of cytokine signaling 2)
- SPANXA1 (sperm protein associated with the nucleus, X-linked, family member A1)
- SPANXA2 (SPANX family member A2)
- SPANXC (SPANX family member C)
- SPRY3 (sprouty RTK signaling antagonist 3)
- SRC (SRC proto-oncogene, non-receptor tyrosine kinase)
- SULT1A3 (sulfotransferase family 1A member 3)
- TCF25 (TCF25 ribosome quality control complex subunit)
- TMEM225B (transmembrane protein 225B)
- TMEM50A (transmembrane protein 50A)
- UBC (ubiquitin C)
- UBE2L6 (ubiquitin conjugating enzyme E2 L6)
- USP17L11 (ubiquitin specific peptidase 17 like family member 11)
- USP17L12 (ubiquitin specific peptidase 17 like family member 12)
- USP17L17 (ubiquitin specific peptidase 17 like family member 17)
- USP17L18 (ubiquitin specific peptidase 17 like family member 18)
- USP17L19 (ubiquitin specific peptidase 17 like family member 19)
- USP17L20 (ubiquitin specific peptidase 17 like family member 20)
- USP17L21 (ubiquitin specific peptidase 17 like family member 21)
- VAMP7 (vesicle associated membrane protein 7)
- VHL (von Hippel-Lindau tumor suppressor)
- WIPI1 (WD repeat domain, phosphoinositide interacting 1)
- XAGE1B (X antigen family member 1B)
